Neural cell adhesion molecule L1 (L1CAM)
Therapeutic Target Database, clinical trial target

Gene: L1CAM
Synonyms: SPG1; S10; NCAM-L1; N-CAML1; N-CAM-L1; MIC5; MASA; L1 cell adhesion molecule; HSAS1; HSAS; CD171; CAML1
Class: Immunoglobulin
Function: During brain development, critical in multiple processes, including neuronal migration, axonal growth and fasciculation, and synaptogenesis. In the mature brain, plays a role in the dynamics of neuronal structure and function, including synaptic plasticity. Neural cell adhesion molecule involved in the dynamics of cell adhesion and in the generation of transmembrane signals at tyrosine kinase receptors.

Drugs by highest clinical status
Phase 1: CD171 specific CAR T cells expressing EGFRt (car-t-cell-therapy); JCAR023 (car-t-cell-therapy)
